Organism: Homo sapiens
Source: Enrichr library lncHUB lncRNA Co-Expression
Set type: genes whose expression correlates most with the named gene across public RNA-seq samples
Resource: https://amp.pharm.mssm.edu/lnchub/

Genes (100):
- ARRDC5 (arrestin domain containing 5)
- GAPT (GRB2 binding adaptor protein, transmembrane)
- CCDC200 (coiled-coil domain containing 200)
- NLRP3 (NLR family pyrin domain containing 3)
- GAB3 (GRB2 associated binding protein 3)
- AGO4 (argonaute RISC component 4)
- CNTRL (centriolin)
- TAS2R50 (taste 2 receptor member 50)
- CD160 (CD160 molecule)
- BTBD18 (BTB domain containing 18)
- INO80D (INO80 complex subunit D)
- TAS2R46 (taste 2 receptor member 46)
- NPIPB6 (nuclear pore complex interacting protein family member B6)
- SPDYE2B (speedy/RINGO cell cycle regulator family member E2B)
- RPA4 (replication protein A4)
- S100Z (S100 calcium binding protein Z)
- ANKRD44 (ankyrin repeat domain 44)
- ZNF808 (zinc finger protein 808)
- NPIPB9 (nuclear pore complex interacting protein family member B9)
- ANKRD36 (ankyrin repeat domain 36)
- NPIPB5 (nuclear pore complex interacting protein family member B5)
- ATG16L2 (autophagy related 16 like 2)
- SPDYE9 (speedy/RINGO cell cycle regulator family member E9)
- APAF1 (apoptotic peptidase activating factor 1)
- BAZ2B (bromodomain adjacent to zinc finger domain 2B)
- SUMO4 (small ubiquitin like modifier 4)
- RGS18 (regulator of G protein signaling 18)
- ATAD5 (ATPase family AAA domain containing 5)
- OCLM
- RASGRP4 (RAS guanyl releasing protein 4)
- IL17RA (interleukin 17 receptor A)
- ARL17B (ARF like GTPase 17B)
- ARL17A (ARF like GTPase 17A)
- SLC60A2 (solute carrier family 60 member 2)
- POU5F2 (POU domain class 5, transcription factor 2)
- SPDYE5 (speedy/RINGO cell cycle regulator family member E5)
- SPDYE16 (speedy/RINGO cell cycle regulator family member E16)
- TMPPE (transmembrane protein with metallophosphoesterase domain)
- TAS2R43 (taste 2 receptor member 43)
- TAS2R20 (taste 2 receptor member 20)
- AGO3 (argonaute RISC catalytic component 3)
- ANKRD36B (ankyrin repeat domain 36B)
- RC3H1 (ring finger and CCCH-type domains 1)
- SPDYE21 (speedy/RINGO cell cycle regulator family member E21)
- TET2 (tet methylcytosine dioxygenase 2)
- ARID1B (AT-rich interaction domain 1B)
- TAS2R19 (taste 2 receptor member 19)
- PIK3CG (phosphatidylinositol-4,5-bisphosphate 3-kinase catalytic subunit gamma)
- TAS2R13 (taste 2 receptor member 13)
- NKTR (natural killer cell triggering receptor)
- HELB (DNA helicase B)
- DMXL2 (Dmx like 2)
- EBLN2 (endogenous Bornavirus like nucleoprotein 2)
- DOCK8 (dedicator of cytokinesis 8)
- NUTM2G (NUT family member 2G)
- TSSK4 (testis specific serine kinase 4)
- CD33 (CD33 molecule)
- NPIPB8 (nuclear pore complex interacting protein family member B8)
- CRLF3 (cytokine receptor like factor 3)
- SPDYE6 (speedy/RINGO cell cycle regulator family member E6)
- ZMYM6 (zinc finger MYM-type containing 6)
- NCKAP1L (NCK associated protein 1 like)
- CCNL1 (cyclin L1)
- ANKAR (ankyrin and armadillo repeat containing)
- SMG1 (SMG1 nonsense mediated mRNA decay associated PI3K related kinase)
- MNDA (myeloid cell nuclear differentiation antigen)
- LILRA1 (leukocyte immunoglobulin like receptor A1)
- ZNF852 (zinc finger protein 852)
- WDFY2 (WD repeat and FYVE domain containing 2)
- TMEM71 (transmembrane protein 71)
- SIRPB2 (signal regulatory protein beta 2)
- ATAD2B (ATPase family AAA domain containing 2B)
- NAIP (NLR family apoptosis inhibitory protein)
- TNRC6B (trinucleotide repeat containing adaptor 6B)
- SPDYE2 (speedy/RINGO cell cycle regulator family member E2)
- VPS13C (vacuolar protein sorting 13 homolog C)
- LRRC37A2 (leucine rich repeat containing 37 member A2)
- IRAK3 (interleukin 1 receptor associated kinase 3)
- CBL (Cbl proto-oncogene)
- TAS2R30 (taste 2 receptor member 30)
- MPHOSPH9 (M-phase phosphoprotein 9)
- PHIP (PHIP subunit of CUL4-Ring ligase complex)
- C11orf65 (chromosome 11 open reading frame 65)
- ZNF81 (zinc finger protein 81)
- BIN2 (bridging integrator 2)
- DOCK2 (dedicator of cytokinesis 2)
- MEFV (MEFV innate immunity regulator, pyrin)
- CLEC12A (C-type lectin domain family 12 member A)
- PEAK3 (PEAK family member 3)
- HELZ (helicase with zinc finger)
- MYO1F (myosin IF)
- USP15 (ubiquitin specific peptidase 15)
- ZNF207 (zinc finger protein 207)
- LRRC37A (leucine rich repeat containing 37A)
- EVI2B (ecotropic viral integration site 2B)
- RSKR (ribosomal protein S6 kinase related)
- SPDYE1 (speedy/RINGO cell cycle regulator family member E1)
- MIS18BP1 (MIS18 binding protein 1)
- ADGRE2 (adhesion G protein-coupled receptor E2)
- GCNT7 (glucosaminyl (N-acetyl) transferase family member 7)

Set: BACH1-IT1
